developmental and epileptic encephalopathy, 71
Homo sapiens, GenCC gene-disease validity submissions

Identifier: MONDO:0032678

Genes (1):
- GLS (glutaminase): limited (autosomal recessive, Ambry Genetics); strong (autosomal recessive, PanelApp Australia) PMID:30239721 PMID:30575854; supportive (autosomal recessive, Orphanet) PMID:30575854
